POLR3A
Homo sapiens, Harmonizome dataset Pathway Commons Protein-Protein Interactions

polymerase (RNA) III (DNA directed) polypeptide A, 155kDa. The protein encoded by this gene is the catalytic component of RNA polymerase III, which synthesizes small RNAs. The encoded protein also acts as a sensor to detect foreign DNA and trigger an innate immune response. [provided by RefSeq, Aug 2011] (NCBI Entrez Gene Database, 11128)

Link: http://www.ncbi.nlm.nih.gov/gene/11128
Set type: interacting protein
Association: protein-protein associations from low-throughput or high-throughput protein-protein interaction data
Measurement: association by data aggregation

Genes (974):
ELF1, GAR1, CSF1, ANLN, RAB11FIP5, BYSL, CWF19L1, BICRA, RPS12, NAA38, RPL22, RPA2, RFC4, CCAR1, PLOD2, RPS13, PALD1, RNASE3, CPSF2, SART1, NOP9, THAP11, DDX5, CELF1, REPIN1,
EFTUD2, RPAP1, NME4, VARS2, DDX19B, CHTF18, RBM8A, SRSF11, ZFHX3, MFHAS1, TUFM, WIPF1, ARMC8, RUNX2, YAF2, HNRNPH3, ATP5F1C, PSMD2, RRP12, NFAT5, RPL4, XPA, SPI1, NME2, TSLIG2,
CMYA5, CSNK2B, HSD17B4, SHMT2, NFIA, CGGBP1, PNKP, LOX, CCDC86, PLOD1, HMGA1, RBM10, MIDEAS, TCP1, ME2, NUP98, METTL17, POLA2, TRAK1, CTCF, ZC3HAV1, DHX16, RALY, TRMT61B, RBM15,
PTCD1, NUP62, CLPB, HNF4A, SF3A2, MRPL14, CCDC59, TOX4, CBFB, RAG1, POLRMT, ABCA9, ZNF740, C19orf53, DNAJC9, SMURF2, TFAM, HS2ST1, PTBP1, FAF1, ARID3A, RARS1, CLSTN1, RBM4, SRSF9,
EIF3E, RPL31, MARS1, RBMS1, PRG4, YTHDF1, LARS1, SOX9, RPL27A, SEH1L, TRAP1, POP4, THUMPD1, ARID3B, PLRG1, ATE1, NOA1, PKP2, BUD23, MYCBP2, SGPL1, TAF2, PPP1R10, RBFOX2, TRA2B,
CMAS, GPATCH4, DTYMK, SF1, BUB1, RPL26, MYO18A, FUS, DDX24, HK1, MSI2, FEN1, EWSR1, PRPF31, HP1BP3, HNRNPR, RRP1B, VPS18, NPR1, DKC1, PHF6, KALRN, CYP2U1, AMOTL1, CPSF1,
UBAP2L, SNRPD2, HEXIM1, AIMP2, SAMD9L, PUS7, LUC7L3, ETV6, DENND3, DIP2B, LRRC59, QARS, MTREX, SNRPB2, CCDC124, GPR158, HSPB1, C4A, SYNCRIP, CTBP1, YTHDF3, POLR3F, AKAP8, SUB1, URI1,
LBX2, NONO, SRSF6, NCOR1, USP48, PUF60, CDC26, RAMAC, LSM7, NPLOC4, GLUD1, XRCC5, NFIB, RPUSD2, ADNP, POLR3B, DECR2, EIF4H, RPS15A, PADI2, DHX38, SEC11C, DHX58, MCF2L2, DDX3Y,
NUCLEOLIN, EIF4E, NFIL3, HNRNPA2B1, RPL17, USP7, MAP3K5, QKI, PARP2, POLR3E, ZBTB18, KPNA2, ATIC, ASCC3, PLK1, RPL23, PABIR2, HIRA, SERBP1, PCBD1, DDX17, POP5, XRCC1, UBC, RPS27L,
LIG3, RFC2, FRMD6, SQOR, NUDCD3, U2AF2, MRPS18B, CMSS1, GTPBP10, MYO1D, EXOSC6, GPKOW, RPS23, SMU1, SF3A1, RPAP3, KCNG3, PATL1, PRKDC, LIMS1, DBR1, DDB1, BAHCC1, MRPL22, TMEM131L,
CHCHD1, EPC1, RALGAPA1, TPP1, XKRX, CTSG, GTF2B, FAM117B, MAP3K1, USP10, DIRAS2, DACT1, ZC3H18, HNRNPAB, PITX2, PREX2, TNR, HNRNPU, MUC5AC, PRR11, PPIP5K2, QPCTL, APTX, H1-5, WDR75,
NAIP, FUBP1, NAV3, FASTKD1, EMG1, TFB2M, HDLBP, RPAP2, SH3RF1, AHNAK2, RTCA, TRMT2A, SF3B5, PDLIM4, GTF2I, POLD1, SET, EXOSC2, YBX1, FRMPD4, EIF3F, SCAF4, PSIP1, MSH2, DDX51,
HOXB5, GEMIN5, SATB1, GFPT1, RPL23A, TRMT6, TENM2, CCT7, CCT2, RPS18, KHSRP, ERI1, ARRB1, LDHA, TFPI, MARK2, DDX46, MAGED4, EIF2S1, ASB13, MNDA, AP4B1, FZR1, OBSCN, FYTTD1,
KPNB1, WDR26, IARS1, PFDN2, FANCM, HNRNPD, ANKRD30B, RPL37, EIF4G1, MCM5, PLEKHH1, STRAP, LRPPRC, DIS3L2, NUP42, ABRA, SRSF1, SIPA1L3, RPS10, RPS3, RPN1, GPN1, LSM1, P4HB, TIAL1,
SRSF2, PSPC1, H4C6, UBTF, PBXIP1, SUPV3L1, AGPAT1, EIF2S3, ARG1, FOXK1, MCM3, NUP214, RUNX1, POLG2, NARS2, G3BP1, TNS2, DHX30, TIMM13, RPL8, POLR1A, TCEANC2, UFD1, RBM3, RPS24,
UBA52, SPATS2L, ZFP91, RPUSD3, SUCLG1, ERH, ADD1, KIF20B, NOMO2, MUC3A, EXOSC10, FAF2, YBX3, PRPF19, ESF1, DRAP1, ALKBH2, CNTN5, PUS1, PSMA3, TRMT61A, HNRNPM, NSUN4, SRSF4, ALPK3,
FARP1, USP36, SACS, GSK3B, MTRF1, PRPF8, NOLC1, RBM39, NFIC, ZC3H4, ZNF703, METTL1, SSBP1, HNRNPL, NUP188, RPL38, SERPINH1, MRPS23, LYZ, U2SURP, H3-3A, PIP4K2A, KLF16, EPB41L5, HNRNPA3,
UBA1, EIF5B, BCLAF1, PPA2, UHRF1, CALD1, ESRP2, SMARCAL1, H2AC4, TARS2, IMP3, TUBB3, XRN2, TRABD2A, NELFCD, RPS26, AP2A1, EIF3B, DNAJB12, TUBA1C, SRSF7, RBM14, POU2F1, DYNC1LI1, CCM2L,
LRRC47, RPS4Y2, IKBKG, POLR1D, HNRNPH2, IGF2BP3, SHANK2, TAF1, RPL24, STAU1, KIF12, SYNE1, RPS17, SHE, UPF1, RFC3, GRWD1, CAVIN3, DPM1, SNRNP200, HNF1A, WDFY3, POP1, SF3B2, NPTX2,
TRIM28, TIA1, POLR2C, GTF3C4, SNRPD1, RBFA, APOBEC3C, H1-3, LIN28B, EIF4A1, LSM2, RPA3, SRP14, SFPQ, RFC1, PEG10, DR1, HMGB2, HARS2, RPRD2, BDP1, SUPT5H, PABPN1, ITGAL, TRIM56,
CAMSAP3, MRPS9, DUSP15, EXOSC4, EXOSC7, SNRPE, NELFE, RBM12, EPRS1, MPST, PRMT1, AIMP1, RAE1, ATM, DAZAP1, PRPF6, SSB, ELAVL1, CDK5RAP2, DNAH1, USP39, ATP5PO, YTHDF2, SF3B3, SNRNP70,
CDH1, RFC5, MRPS12, RPS4Y1, RTRAF, KHDRBS1, TRMT112, RPP30, DHRS2, LCN12, POLA1, API5, SRRT, FHOD1, PABPC1, ILF2, G3BP2, TARDBP, RPS4X, GRSF1, CLEC11A, NOB1, MRPS2, ADAMTS20, TEX2,
ZNF541, MRTFA, PPP1CA, RPS14, MAP3K7, PTBP3, NOC4L, ISY1, PSMC1, RBMX, MAP7D1, MAP1A, PRIM1, HNRNPC, FZD10, FERMT3, RUVBL1, EXOSC9, ZBTB40, HNRNPA0, ERBIN, ST6GALNAC6, COPS6, MPO, MATN4,
GTF2E1, LSM4, NUP88, RPS11, DNAH8, DPY30, SLC25A10, EXOSC1, SNX19, TNPO1, KLF10, ARFGAP1, CAPRIN1, DDX3X, RPL3, SSRP1, DDX18, DUS3L, EXOSC5, BRD10, DDX42, DDX21, SMTN, ZNF106, PRKCI,
DIS3, COBLL1, AARD, FASTKD2, CNP, CHM, ASF1A, RRM1, DDX54, CFAP91, LSM6, MAGEB10, TRPM1, RFX7, RPS27, NARS1, FBL, TSR1, CROCC, RPL36A, MTHFD1, SMYD4, TXN, AZU1, HSPA8,
KIAA0319, CCT3, RBM27, RBM19, PRKD2, PCBP1, DDX39B, ZC2HC1A, IK, MIOS, RNASEH1, HMGB1, AJAP1, TJP2, DDX1, LUC7L2, MYBBP1A, HNRNPK, CHAF1B, ABT1, LSM3, ELFN1, BANF1, ALYREF, TSLIG3C,
RBM22, MACF1, HKDC1, PRIM2, DDX55, FOXC2, LSM14B, POLB, PCBP2, TOP1, INSM1, IMPDH2, CAD, CS, FLNA, COPS8, CCT4, TBL2, HSPA9, H1-0, TSLIG3B, LONP1, HNRNPA1, EIF2AK2, DDX47,
ABCB1, RNMT, MAP1B, GEMIN2, POLR2A, OPHN1, DDX6, PLA2G4A, RPL35, BPIFC, POLR2H, HCFC2, SNRPA, MTHFD1L, PDS5B, CPSF7, H2BC1, MPG, KARS1, CDC5L, GRB7, PML, CNOT4, KIFC1, DDB2,
RPL19, STRBP, IGF2BP2, RPS16, PES1, MSH6, NUDT21, SMARCA5, RIMS2, RPS28, ABCA1, HSDL2, SPATA31H1, TSLIG3A, GTF2E2, RPS21, CDC42EP1, PATZ1, H2AZ1, SNRPC, CFL1, TPH1, RPL5, MIB1, MAP4K4,
FXR1, NME1, AHNAK, IGF2BP1, JUN, ABCF1, MAX, PECR, TJP1, LRP1B, HARS1, HNRNPF, NFATC2IP, RPS6, POLDIP3, H1-2, ATP6V1D, ZNF787, HMGB3, SMC6, ACACB, RPS29, XRCC6, POLR1C, MRPL11,
PRP4K, EIF3C, CSMD2, SBNO2, ARID5B, EIF3D, HNRNPDL, TMPRSS11A, MYC, H1-4, CSDE1, SUCLG2, TAF15, CDV3, NRDC, RPS25, CIRBP, POLR3H, RPA1, CYBA, SUMO2, NSUN2, PDHA2, IL16, LSM14A,
GFAP, PGD, RBM28, SF3A3, HNRNPLL, RPS9, MSH3, TUBB, SRSF5, CKAP4, LUZP1, PARP1, MTDH, DYNLRB1, A1CF, SDF4, PRKAR1B, PKM, LGALS1, LARP1, ACTC1, DARS1, EIF4B, WBP2, ARID4B,
ZC3H7B, TNFRSF18, HADHB, CPSF6, SRPRA, DRG1, RPS8, PDF, NMT1, AGGF1, SRSF3, TRRAP, AUH, EEF1E1, RXRB, FOXK2, PPP2R3B, RECQL, ALKBH5, EXOSC8, SMARCC1, SDAD1, NOP56, CACNA1G, DHX9,
U2AF1, ACACA, MRGBP, IFI16, FUBP3, H1-10, CCT5, TSN, EP400, FTSJ3, ZC3H15, PTGES3, RPL26L1, CTNND1, EHHADH, NELFB, MGME1, SLIRP, IMMT, WDR24, POLR3C, APEX1, NELFA, CKAP5, FGFBP1,
IL1B, UQCRFS1, AIFM2, GUF1, ETV3, POLR2E, RCC1, TUBB6, TDG, SRP9, MARCKSL1, LAD1, POLR3D, MATR3, MICU1, FN1, MORF4L2, ZRANB2, ARID1A, SOX15, PRRC2A, TMEM214, LUC7L, ZZEF1, HSPA1B,
RPS7, CSTF2, MOGS, NPC1L1, THRAP3, SETX, RTCB, EPB41L2, GABRR1, AGK, LGALS7B, HEXIM2, RAD50, HMGA2, DENND6B, XYLT1, RPS3A, WDR59, DIAPH1, METTL16, CENPV, BRWD1, SND1, MRM1, ZNF586,
RAPGEF2, RBM42, MPHOSPH10, PNN, CRYZ, HOXA10, TUBA4A, ACOT9, TTN, CNOT11, OTUD4, NEDD4, MGMT, EIF3A, HNRNPH1, DHX15, MAZ, NXF1, KANK2, CEP170, MCTP2, ACLY, RPS2, NUP93, MCM4,
MED12L, SNRPF, ERP44, DECR1, RPL32, HNRNPUL1, SNRPD3, EIF3L, MAGI1, SREK1, CEP55, CRCP, H1-1, MAST4, CTR9, EML4, ADD3, MAP4, RSL1D1, NCOR2, ATF2, SDHA, ZNF354B, DHX37, GTPBP1,
PEG3, CALCOCO2, EIF2S2, RPP38, SF3B1, FMR1, CCT6A, ASPH, PRKD3, SNRPA1, SGO2, H2BC14, TRIM25, BPTF, POLR2B, FOSL2, ILF3, CNBP, KMT2A, NFIX, HSP90B1, POLG, MARCKS, PHF20
